# integrity of membranous organelles defective early emb

Organism: Caenorhabditis elegans
Source: WormBase phenotype annotations

Sparse or enlarged yolk granules.

Genes whose perturbation gives this phenotype (15):
- catp-8 (putative manganese-transporting ATPase catp-8): (RNAi) WBPaper00025054
- ced-9 (Apoptosis regulator ced-9): (RNAi) WBPaper00025054
- chc-1 (putative clathrin heavy chain 1): (RNAi) WBPaper00025054
- kin-19 (Casein kinase I isoform alpha): (RNAi) WBPaper00025054
- nsf-1 (Vesicle-fusing ATPase): (RNAi) WBPaper00025054
- rab-7 (Ras-related protein Rab-7a): (RNAi) WBPaper00025054
- rme-8 (J domain-containing protein): (RNAi) WBPaper00025054
- sec-5 (Exocyst complex component 2): (RNAi) WBPaper00025054
- snr-2 (putative small nuclear ribonucleoprotein-associated protein B): (RNAi) WBPaper00025054
- spcs-2 (Signal peptidase complex subunit 2): (RNAi) WBPaper00025054
- trpp-3 (Trafficking protein particle complex subunit 3 homolog): (RNAi) WBPaper00025054
- vha-16 (V-type proton ATPase subunit): (RNAi) WBPaper00025054
- vtip-1 (Vha Twelve Interacting Protein): (RNAi) WBPaper00025054
- W03C9.5 (PTK2): (RNAi) WBPaper00025054
- wee-1.3 (Membrane-associated tyrosine- and threonine-specific cdc2-inhibitory kinase wee-1.3): (RNAi) WBPaper00025054

Identifier: WBPhenotype:0000767
Parent terms: is a cell homeostasis metabolism variant; is a early embryonic lethal
